determination of adult lifespan
Homo sapiens, Harmonizome dataset GO Biological Process Annotations

The control of viability and duration in the adult phase of the life-cycle. (Gene Ontology, GO_0008340)

Link: http://amigo.geneontology.org/amigo/term/GO:0008340
Set type: biological process
Association: gene-biological process associations from curated gene annotations
Measurement: association by literature curation

Genes (10):
- COQ7 (coenzyme Q7, hydroxylase)
- GHRHR (growth hormone releasing hormone receptor)
- HTT (huntingtin)
- IDE (insulin degrading enzyme)
- LRRK2 (leucine rich repeat kinase 2)
- MSH2 (mutS homolog 2)
- MSH6 (mutS homolog 6)
- POU1F1 (POU class 1 homeobox 1)
- TFCP2L1 (transcription factor CP2 like 1)
- TP53 (tumor protein p53)
